Organism: Homo sapiens
Source: miEAA, miRTarBase mature

microRNAs (2):
hsa-miR-5580-3p, hsa-miR-335-5p

microRNA set: UBR2
